Organism: Homo sapiens
Source: ChEA3 tissue library, pancreas
Content: genes co-expressed with the factor in samples of this tissue

Co-expressed genes (300):
ZNF593, CUEDC2, AURKAIP1, EMC9, MRPL28, ZNRD2, NTHL1, NDUFS8, ZNF511, UQCC4, APRT, LSM10, FAM24B, FLYWCH2, PUSL1, MRPL55, MRPL43, ARL2, PAM16, SLC25A11, MGMT, NDUFAB1, NUDC, COA4, NUDT16L1,
NDUFB10, SPAG7, SNRNP25, NDUFS3, FBXO6, EXOSC1, MRPL17, MED19, NAA38, SIVA1, AKIP1, MYG1, MRPL21, ZNHIT2, EMC6, TSSC4, TRAPPC2L, CIAO2B, PMF1, ELOB, TRMT112, MPG, POLR2L, C11orf98, MRPS15,
YIF1A, MRPL46, ST20, MECR, MRPL11, FIBP, RPUSD2, PFDN2, NMRAL1, BACC1, TMEM121, MRPL52, UROS, KTI12, C1orf52, HIKESHI, FBXO43, PPCS, VPS72, BAD, TMEM223, PTPMT1, DUT, MRPS11, FUOM,
MRPS34, C16orf95, C1orf50, NAXE, COX8A, ZNF771, RNASEH2C, COX5A, NUDT17, C1orf53, CHID1, FAM241B, CHCHD1, UQCC3, NDUFB8, GTF2A2, ELP5, COX6A1, AKR7A2, DUSP12, EMC8, IFI27L1, CCDC28B, KLHDC9, SLC25A21,
EBPL, PEX16, NDUFC2, MAD2L2, POP5, POLR3K, TMEM219, LAMTOR2, ISCA2, COA8, TIMM22, STK32C, MYL6B, ATP5MG, BOLA1, TIMM8B, PXMP2, CIAO2A, ECHS1, C1orf122, SCNM1, THYN1, SNAPIN, TBCB, MTHFS,
CD320, SAT2, MED11, HACD1, PMVK, CWC15, PSMB6, ALKBH2, UQCC6, NUDT22, TMEM53, TMEM216, DCTPP1, EMC4, PIGBOS1, SVBP, SELENOH, IMP3, COX4I1, ACYP1, MTX1, AIP, CISD1, MRPL20, PSTK,
CDKN2C, AAMDC, MRPS16, CUTC, MISFA, PSMB2, UBL7, RITA1, UBE2J2, TXNDC17, TRAPPC4, PPCDC, METTL26, SARNP, RPP25, MRPL57, SPSB2, RP11-791G16.2, CINP, AC129778.2, TMEM256, ITGAE, CMC2, SNRPF, BOLA2,
PTS, SFXN4, PRR19, RPP30, RP5-827C21.1, PRR4, CENPS, RP11-864I4.1, ACBD6, FAU, DYNLL1, ANAPC15, EEF1AKMT2, NOP10, RP11-435I10.4, FAAP20, IFT25, PRDX5, PYM1, BCKDK, ANTKMT, CHCHD6, PCBD1, MRM3, LAGE3,
BMS1P15, GLRX2, PARD6A, PANO1, MDP1, MPC2, DHRS12, TMEM134, JTB, GPN3, C12orf57, TSFM, RPP38, PAFAH1B3, NDUFA12, SLIRP-OT1, PTMAP5, SDHAF2, CLPP, TSLIG1, CNPY2, ATP5IF1, UROD, ZFPL1, ZNF684,
FSD2, C15orf61, TRAPPC3, LCMT1, PRR13P5, PSMD9, ARL6IP4, SGF29, H2AJ, H2AC25, PSMB5, DPCD, IFT43, ACOT2, SAC3D1, LSM4, RPAIN, TEN1, MRPS24, SMUG1, NME4, RABIF, POLR2I, NBEAP3, FAM174C,
VPS29, TSEN34, EXOSC4, WASHC2FP, ECI1, MRPS21, SNAPC5, ARIH2OS, RP11-1348G14.1, ETFRF1, RP11-353H3.1, PGP, ARL16, NOSIP, HCFC1R1, GFER, CKLF, BLOC1S1, SAP18, DCXR, ABCA17P, NUDT14, CFAP300, EXOSC8, RP11-209M4.1,
STUB1, SDSL, CFAP68, GSTO1, TAF12, BORCS5, SMIM1, MLST8, YEATS4, TMEM11, NSL1, COQ6, TIMM17B, NUDT8, TIMM10, HDDC3, ERI3, RBM34, RP11-466F5.6, RPL17P50, PRR13, DGCR6L, ANKRD16, AC007906.1, DNAJC17

Transcription factor: THAP3 (THAP domain containing 3)
